GOBP_GMP_SALVAGE
Homo sapiens, MSigDB 2026.2.Hs, GO biological process

GMP salvage

Exact source: GO:0032263

Members (6):
- ADA (adenosine deaminase)
- ADK (adenosine kinase)
- AMPD1 (adenosine monophosphate deaminase 1)
- AMPD2 (adenosine monophosphate deaminase 2)
- APRT (adenine phosphoribosyltransferase)
- HPRT1 (hypoxanthine phosphoribosyltransferase 1)
